Organism: Arabidopsis thaliana
Source: Gene Ontology annotations
Aspect: molecular function
Evidence codes: IBA biological aspect of ancestor; IDA direct assay; IEA electronic annotation; IMP mutant phenotype

Genes annotated directly (1):
- ALN: enables, IMP PMID:14976234; IDA PMID:23940254; IEA; IBA

GO term: allantoinase activity
Catalysis of the reaction: allantoin + H2O = allantoate.
Identifier: GO:0004038
Parent terms: is a hydrolase activity, acting on carbon-nitrogen (but not peptide) bonds, in cyclic amides
